regulation of lysosomal membrane permeability
Macaca mulatta, Gene Ontology annotations

Any process that modulates the frequency, rate or extent of the passage or uptake of molecules by the lysosomal membrane.

Identifier: GO:0097213
Synonyms: regulation of lysosome membrane permeability
Parent terms: is a regulation of membrane permeability
Child terms with annotated genes: positive regulation of lysosomal membrane permeability (1)
Aspect: biological process
Evidence codes: IBA biological aspect of ancestor; IEA electronic annotation

Genes annotated directly (3):
- LAPTM4A (lysosomal protein transmembrane 4 alpha): involved in, IBA
- LAPTM4B (lysosomal protein transmembrane 4 beta): involved in, IBA; IEA
- LAPTM5 (lysosomal protein transmembrane 5): involved in, IBA
